# short frontal bone

Organism: Mus musculus (genes given as human orthologs)
Source: Harmonizome dataset MPO Gene-Phenotype Associations
Set type: phenotype
Association: gene-phenotype associations from phenotyping studies of knockout mice
Measurement: association by various assays depending on phenotype

reduced length of the bone forming the forehead and roof of the eye orbit (Mammalian Phenotype Ontology, MP_0004380)

Genes (7):
ALKBH1 FGFR3 CRKL RPS6KA3 BMP4 ANKRD11 PHEX

Link: http://www.informatics.jax.org/searches/Phat.cgi?id=MP:0004380
